Pierre Robin Syndrome
Homo sapiens, DisGeNET, all sources

UMLS: C0031900
Class: Congenital Abnormality

Score 0.3 or more (2):
SOX9, EIF4A3

Score 0.1 to 0.3 (22):
- SOX11 (SRY-box transcription factor 11)
- ACVR2A (activin A receptor type 2A)
- MAPK1 (mitogen-activated protein kinase 1)
- RAB18 (RAB18, member RAS oncogene family)
- TBC1D20 (TBC1 domain family member 20)
- BMP2 (bone morphogenetic protein 2)
- COL2A1 (collagen type II alpha 1 chain)
- COL11A1 (collagen type XI alpha 1 chain)
- COL11A2 (collagen type XI alpha 2 chain)
- FLNA (filamin A)
- PTCH1 (patched 1)
- TBX1 (T-box transcription factor 1)
- DGCR6 (DiGeorge syndrome critical region gene 6)
- ESS2 (ess-2 spliceosome associated protein)
- RBM10 (RNA binding motif protein 10)
- COG1 (component of oligomeric golgi complex 1)
- MED12 (mediator complex subunit 12)
- DGCR2 (DiGeorge syndrome critical region gene 2)
- DGCR8 (DGCR8 microprocessor complex subunit)
- AMER1 (APC membrane recruitment protein 1)
- EBF3 (EBF transcription factor 3)
- MYMK (myomaker, myoblast fusion factor)

Score below 0.1, mostly text-mined (15):
- MED13L (mediator complex subunit 13L)
- BMPR1B (bone morphogenetic protein receptor type 1B)
- CALML3 (calmodulin like 3)
- DLX6 (distal-less homeobox 6)
- SLC26A2 (solute carrier family 26 member 2)
- EDN1 (endothelin 1)
- FBN2 (fibrillin 2)
- FOXC2 (forkhead box C2)
- MSX1 (msh homeobox 1)
- MAP2K6 (mitogen-activated protein kinase kinase 6)
- CSRP3 (cysteine and glycine rich protein 3)
- SATB2 (SATB homeobox 2)
- COTL1 (coactosin like F-actin binding protein 1)
- PHAX (phosphorylated adaptor for RNA export)
- TARP (TCR gamma alternate reading frame protein)
